Organism: Mus musculus
Source: miEAA, NPInter mature

microRNAs (21):
- mmu-miR-342-3p
- mmu-miR-344d-3p
- mmu-miR-6413
- mmu-miR-410-3p
- mmu-miR-24-3p
- mmu-miR-98-5p
- mmu-miR-107-3p
- mmu-miR-6369
- mmu-miR-423-3p
- mmu-miR-139-5p
- mmu-miR-103-3p
- mmu-miR-5124b
- mmu-miR-409-3p
- mmu-miR-344e-3p
- mmu-miR-6410
- mmu-miR-338-3p
- mmu-miR-497a-5p
- mmu-miR-6921-5p
- mmu-miR-6361
- mmu-miR-876-5p
- mmu-miR-340-5p

microRNA set: NONMMUG031603
